Disease: spermatogenic failure 93
Species: Caenorhabditis elegans
Database: Alliance of Genome Resources disease annotations
Description: A spermatogenic failure characterized by nonosbtructive azoospermia or multiple morphologic abnormalities of the sperm flagella and markedly reduced progressive sperm motility that has material basis in homozygous mutation in the STK33 gene on chromosome 11p15.4.
Identifier: DOID:0070592
Synonyms: SPGF93
Parent terms: is a autosomal recessive disease; is a spermatogenic failure
Evidence codes: IEA electronic annotation

Associated genes (1):
- K02E10.7 (Protein kinase domain-containing protein): implicated via orthology, IEA based on STK33 (Hsa)
